# V6L.pppp

Organism: Caenorhabditis elegans
Source: WormBase anatomy annotations

post-embryonic cell of pedigree V6L.pppp

Genes expressed here (2):
- egl-5 (Homeobox protein egl-5): WBPaper00003426; WBPaper00005923
- lin-42 (PAS domain-containing protein;Period protein homolog lin-42): WBPaper00003729

Identifier: WBbt:0007509
Parent terms: is a post-embryonic cell
